Disease: artery disease
Species: Caenorhabditis elegans
Database: Alliance of Genome Resources disease annotations
Description: A vascular disease that is located in an artery.
Identifier: DOID:0050828
Synonyms: arterial disease; arterial disorder
Parent terms: is a vascular disease
Child terms with annotated genes: arterial calcification of infancy (3); peripheral artery disease (10); retinal arterial tortuosity (1); hypertension (529); arteriosclerosis (455); renal artery disease (3); coronary artery disease (371); carotid artery disease (78); cerebral arterial disease (171); aortic disease (283); pulmonary artery disease (21); Hypotension (4); Arterial Occlusive Diseases (464)
Further genes annotated only to more specific terms: 887
Evidence codes: IEA electronic annotation

Associated genes (31):
- ctl-3 (Catalase): marker via orthology, IEA based on Cat (Rno)
- xdh-1 (xanthine dehydrogenase): marker via orthology, IEA based on Xdh (Rno)
- tsp-5 (Tetraspanin): marker via orthology, IEA based on TSPAN8 (Hsa)
- tsp-4 (Tetraspanin): marker via orthology, IEA based on TSPAN8 (Hsa)
- trx-1 (Thioredoxin-1): marker via orthology, IEA based on TXN (Hsa)
- Y62E10A.6 (NADPH:adrenodoxin oxidoreductase, mitochondrial): marker via orthology, IEA based on FDXR (Hsa)
- ssu-1 (Sulfotransferase ssu-1): marker via orthology, IEA based on Sult1a1 (Rno)
- gad-3 (putative aldehyde oxidase gad-3): marker via orthology, IEA based on Xdh (Rno)
- F15E6.6 (Xanthine dehydrogenase): marker via orthology, IEA based on Xdh (Rno)
- tsp-6 (Tetraspanin): marker via orthology, IEA based on TSPAN8 (Hsa)
- emb-8 (NADPH--cytochrome P450 reductase): marker via orthology, IEA based on Por (Rno)
- srp-8 (Serpin domain-containing protein): marker via orthology, IEA based on SERPINA5 (Hsa)
- gst-10 (Glutathione S-transferase P 10;glutathione transferase): marker via orthology, IEA based on Gstm1 (Rno)
- zig-10 (Ig-like domain-containing protein): marker via orthology, IEA based on F11r (Rno)
- adk-1 (Adenosine kinase): implicated via orthology, IEA based on Adk (Rno)
- tkr-2 (G-protein coupled receptors family 1 profile domain-containing protein): implicated via orthology, IEA based on Tacr1 (Rno), Tacr3 (Rno)
- ctl-2 (Peroxisomal catalase 1): marker via orthology, IEA based on Cat (Rno)
- plc-4 (Phosphoinositide phospholipase C): implicated via orthology, IEA based on Plcd1 (Rno)
- anmt-3 (Nicotinamide N-methyltransferase-like): marker via orthology, IEA based on NNMT (Hsa)
- dop-4 (Dopamine receptor 4): implicated via orthology, IEA based on Adra1a (Rno)
- unc-129 (BMP-like protein unc-129): marker via orthology, IEA based on GDF10 (Hsa)
- mthf-1 (putative methylenetetrahydrofolate reductase (NADPH)): implicated via orthology, IEA based on MTHFR (Hsa)
- gst-23 (Glutathione S-transferase): marker via orthology, IEA based on Gstm1 (Rno)
- tkr-1 (putative G-protein coupled receptor tkr-1): implicated via orthology, IEA based on Tacr3 (Rno)
- phac-1 (Phosphatase and actin regulator 2): implicated via orthology, IEA based on PHACTR1 (Hsa)
- ctl-1 (Catalase-2): marker via orthology, IEA based on Cat (Rno)
- ser-5 (G-protein coupled receptors family 1 profile domain-containing protein): implicated via orthology, IEA based on Adra1a (Rno)
- pat-3 (Integrin beta pat-3): implicated via orthology, IEA based on Itgb3 (Rno)
- anmt-1 (Nicotinamide N-methyltransferase): marker via orthology, IEA based on NNMT (Hsa)
- trx-4 (Thioredoxin): marker via orthology, IEA based on TXN (Hsa)
- zmp-5 (Peptidase metallopeptidase domain-containing protein): marker via orthology, IEA based on MMP28 (Hsa)
